Relations of Homo sapiens EP300 in curated interaction databases, through Pathway Commons (part 1 of 2)

EP300 interacts with AAMP (BioGRID) [PMID 33742100]; ABCC9 (HPRD) [PMID 12189208]; ABCD3 (BioGRID) [PMID 30110629]; ABCE1 (BioGRID) [PMID 33742100]; ABCF1 (BioGRID) [PMID 33742100]; ABCF2 (BioGRID) [PMID 33742100]; ABCF3 (BioGRID) [PMID 33742100]; ABL1 (IntAct/HPRD) [PMID 16648821]; ACACA (BioGRID) [PMID 33742100]; ACAD9 (BioGRID) [PMID 33742100]; ACLY (BioGRID) [PMID 30110629, 33742100]; ACP1 (BioGRID) [PMID 30110629]; ACSL3 (BioGRID) [PMID 33742100]; ACSM5 (BioGRID) [PMID 21988832]; ACTA1 (BioGRID) [PMID 16051665]; ACTA2 (BioGRID/HPRD) [PMID 16051665]; ACTB (BioGRID) [PMID 21988832, 33742100]; ACTL6A (BioGRID) [PMID 30110629]; ACTR2 (BioGRID) [PMID 30110629]; ADAR (BioGRID) [PMID 33742100]; ADRM1 (BioGRID) [PMID 33742100]; AFG1L (BIND) [PMID 11314031]; AGK (BioGRID) [PMID 33742100]; AGPS (BioGRID) [PMID 33742100]; AHCY (BioGRID) [PMID 30110629].
EP300 interacts with AHR (BioGRID/HPRD) [PMID 10999956, 17392787, 21988832]; AICDA (BioGRID) [PMID 33742100]; AIFM1 (BioGRID) [PMID 33742100]; AIMP1 (BioGRID) [PMID 33742100]; AIMP2 (BioGRID) [PMID 33742100]; AKAP12 (BIND) [PMID 11314031]; AKAP8 (BioGRID) [PMID 33742100]; AKT1 (IntAct/BioGRID/HPRD) [PMID 11116148, 15224190, 18182168, 20333651, 21775285, 21901101]; AKT1S1 (BIND) [PMID 16137620]; ALDH18A1 (BioGRID) [PMID 33742100]; ALDH8A1 (BIND) [PMID 11314031]; ALDOA (BioGRID) [PMID 33742100]; ALG13 (BioGRID) [PMID 29395067]; ALKBH4 (IntAct/BioGRID) [PMID 23145062]; ALX1 (HPRD) [PMID 12929931]; ALYREF (BioGRID) [PMID 30110629, 33742100]; AMOT (BioGRID) [PMID 33742100]; ANAPC2 (BioGRID) [PMID 16319895]; ANAPC5 (BioGRID) [PMID 16319895]; ANAPC7 (BioGRID) [PMID 16319895]; ANK1 (BioGRID) [PMID 30110629]; ANXA2 (BioGRID) [PMID 16051665]; AP1B1 (BioGRID) [PMID 33742100]; AP1G1 (BioGRID) [PMID 33742100]; AP1M1 (BioGRID) [PMID 33742100].
EP300 interacts with AP2A1 (BioGRID) [PMID 33742100]; AP2A2 (BioGRID) [PMID 33742100]; AP2B1 (BioGRID) [PMID 33742100]; AP2M1 (BioGRID) [PMID 33742100]; AP3B1 (BioGRID) [PMID 33742100]; APEX1 (IntAct/BioGRID/HPRD) [PMID 14633989, 19934257, 20808282, 20856196, 30110629]; API5 (BioGRID) [PMID 30110629]; APOA1 (BIND) [PMID 15494311]; AR (IntAct/BioGRID/HPRD) [PMID 10779504, 18487222, 23172223, 23518348, 24480624, 27903893 and 4 more]; ARCN1 (BioGRID) [PMID 33742100]; ARF5 (BioGRID) [PMID 33742100]; ARHGDIA (BioGRID) [PMID 26719334]; ARID1A (BioGRID) [PMID 35831314]; ARMC6 (BioGRID) [PMID 33742100]; ARNT (BioGRID/HPRD) [PMID 10999956, 26944191]; ARRB1 (BioGRID) [PMID 28425985]; ARSF (BioGRID) [PMID 21988832]; ASCC1 (BioGRID) [PMID 25219498]; ASCL1 (BioGRID/HPRD) [PMID 11564735]; ASCL2 (BioGRID) [PMID 20856196]; ASF1A (BioGRID) [PMID 23602572]; ASH2L (IntAct/BioGRID) [PMID 23870121]; ASIC1 (BioGRID) [PMID 33742100]; ASNS (BioGRID) [PMID 33742100]; ASXL2 (BioGRID) [PMID 19001415].
EP300 interacts with ATF1 (BioGRID) [PMID 30110629, 33742100]; ATF2 (BIND/IntAct/BioGRID/HPRD) [PMID 10327051, 15546613, 24069158]; ATF4 (BioGRID) [PMID 10350644, 12471036, 14630807, 16219772, 17872950]; ATF5 (BioGRID) [PMID 21791614, 21988832]; ATG3 (BioGRID) [PMID 33742100]; ATG7 (BioGRID) [PMID 19124466]; ATM (BIND) [PMID 15494311]; ATN1 (DIP) [PMID 25519132]; ATR (BioGRID) [PMID 17272271]; ATXN3 (BioGRID) [PMID 12297501]; ATXN7 (BioGRID) [PMID 15932940]; AUP1 (BioGRID) [PMID 33742100]; AURKB (BioGRID) [PMID 23443559]; AUTS2 (IntAct/DIP/BioGRID) [PMID 25519132, 34637754]; BAG2 (BioGRID) [PMID 33961781]; BAG6 (BioGRID/HPRD) [PMID 17403783, 21726808, 29706626, 33742100]; BANP (BioGRID) [PMID 22074660]; BAX (BIND) [PMID 16137620]; BAZ1B (BioGRID) [PMID 33742100]; BBC3 (BIND/BioGRID) [PMID 16137620, 27626385]; BCAS2 (BioGRID) [PMID 21988832]; BCCIP (BioGRID) [PMID 33742100]; BCL3 (BioGRID) [PMID 10497212]; BCL6 (BioGRID/HPRD) [PMID 12402037]; BIRC2 (BIND) [PMID 15494311].
EP300 interacts with BIRC3 (BIND) [PMID 15494311, 15893728]; BIRC6 (BioGRID) [PMID 30110629]; BLVRA (BioGRID) [PMID 30110629]; BLVRB (BIND) [PMID 16137620]; BMAL1 (BioGRID) [PMID 14645221]; BMI1 (BioGRID) [PMID 24457600]; BOLA2 (BioGRID) [PMID 30110629]; BOLA2B (BioGRID) [PMID 30110629]; BRCA1 (BIND/BioGRID/HPRD) [PMID 10655477, 11782371, 19887647, 21102443, 21212407, 22787115]; BRD2 (BIND) [PMID 11314031]; BRD4 (BioGRID) [PMID 20676058, 24945803, 30428346, 32416067]; BRD7 (IntAct/BioGRID) [PMID 20228809]; BRMS1 (BioGRID) [PMID 23269275]; BSN (BioGRID) [PMID 33742100]; BTAF1 (BioGRID) [PMID 33742100]; BTRC (BioGRID) [PMID 19297328]; BUB1B (IntAct) [PMID 24825348]; BUB3 (BioGRID) [PMID 30110629, 33742100]; BUD23 (BioGRID) [PMID 33742100]; BZW1 (BioGRID) [PMID 33742100]; BZW2 (BioGRID) [PMID 33742100]; C1QBP (BioGRID) [PMID 33742100]; C1R (BioGRID) [PMID 21988832]; C2CD5 (BioGRID) [PMID 33742100]; C3 (BioGRID) [PMID 30110629].
EP300 interacts with C3orf62 (IntAct/BioGRID) [PMID 26186194, 28514442, 33961781, 35016035]; C4A (BioGRID) [PMID 30110629]; CAGE1 (BIND) [PMID 11314031]; CALCOCO1 (BioGRID/HPRD) [PMID 16717280, 16931570]; CALM1 (BioGRID) [PMID 30110629]; CALM2 (BioGRID) [PMID 30110629]; CALM3 (BioGRID) [PMID 30110629]; CALR (BioGRID) [PMID 33742100]; CALU (BioGRID) [PMID 33742100]; CAND1 (BioGRID) [PMID 30110629, 33742100]; CAPN1 (BioGRID) [PMID 30110629]; CARM1 (BIND/BioGRID/HPRD) [PMID 11701890, 11997499, 15616592, 15731352, 16923966, 18280497 and 3 more]; CASC3 (BioGRID) [PMID 33742100]; CASK (IntAct) [PMID 21988832]; CBL (BioGRID) [PMID 33742100]; CBX1 (BioGRID) [PMID 30110629]; CBX3 (BioGRID) [PMID 30110629]; CBX5 (BioGRID) [PMID 30110629]; CBX8 (IntAct/BioGRID) [PMID 21282530]; CCAR2 (BioGRID) [PMID 24126058, 33742100]; CCDC6 (BioGRID) [PMID 33742100]; CCDC9 (BioGRID) [PMID 33742100]; CCN2 (BIND/IntAct/BioGRID) [PMID 11314031, 28514442, 33961781]; CCNA1 (BioGRID) [PMID 21930790]; CCNA2 (BIND/IntAct/BioGRID) [PMID 15315758, 15494311, 26186194, 28514442, 33961781].
EP300 interacts with CCNB1 (BioGRID) [PMID 9560267]; CCND1 (BIND/BioGRID/HPRD) [PMID 10567390, 11788592, 15494311, 15951563]; CCNT1 (IntAct) [PMID 19387490]; CCT6A (BioGRID) [PMID 33742100]; CD2 (IntAct) [PMID 21988832]; CD209 (BIND) [PMID 16137620]; CD44 (BioGRID) [PMID 21701559]; CD82 (BIND) [PMID 15494311]; CDC16 (BioGRID) [PMID 16319895, 33742100]; CDC20 (IntAct/BioGRID) [PMID 16319895, 28514442, 33961781]; CDC25A (BioGRID) [PMID 27462461]; CDC25C (BioGRID) [PMID 21930790]; CDC27 (BioGRID) [PMID 33742100]; CDC40 (BioGRID) [PMID 33742100]; CDC42EP5 (BIND) [PMID 16137620]; CDC5L (BioGRID) [PMID 33742100]; CDC73 (BioGRID) [PMID 33742100]; CDH1 (BioGRID) [PMID 16319895]; CDK1 (BioGRID) [PMID 21930790, 24530506, 33742100, 36736316]; CDK12 (BioGRID) [PMID 33742100]; CDK2 (IntAct/BioGRID/HPRD) [PMID 10330164, 23455922, 26186194, 28514442, 33961781]; CDK7 (BioGRID) [PMID 35831314]; CDK9 (BioGRID) [PMID 33742100, 35831314]; CDKN1A (BIND/BioGRID) [PMID 11314031, 15664194, 18263614, 27626385]; CDKN2A (BioGRID) [PMID 30110629].
EP300 interacts with CDKN2B (BioGRID) [PMID 30110629]; CDT1 (BioGRID) [PMID 19276081]; CDX2 (BioGRID/HPRD) [PMID 10506141]; CEBPA (HPRD) [PMID 11340085]; CEBPB (BioGRID/HPRD) [PMID 9343424, 12471036, 14630807, 28428115]; CEBPD (BioGRID/HPRD) [PMID 16397300]; CENPE (BIND) [PMID 15315758, 15494311]; CENPU (BioGRID) [PMID 33742100]; CEP97 (BioGRID) [PMID 30110629]; CFDP1 (BioGRID) [PMID 33742100]; CFH (BioGRID) [PMID 21988832]; CGAS (BIND) [PMID 11314031]; CGGBP1 (BioGRID) [PMID 30110629]; CHD3 (BioGRID) [PMID 33742100]; CHD4 (BioGRID/HPRD) [PMID 15189737, 26546801, 30110629, 32699137]; CHTF18 (BioGRID) [PMID 33742100]; CHTOP (BioGRID) [PMID 30110629, 33742100]; CHUK (BioGRID) [PMID 19838210]; CIITA (BioGRID) [PMID 26871568]; CITED1 (BioGRID/HPRD) [PMID 10722728, 16864582, 33961781]; CITED2 (BIND/IntAct/BioGRID/HPRD) [PMID 9887100, 10593900, 11314031, 11744733, 11959990, 12586840 and 6 more]; CITED4 (BioGRID/HPRD) [PMID 11744733]; CKAP4 (BioGRID) [PMID 33742100]; CLINT1 (BioGRID) [PMID 33742100]; CLNS1A (BioGRID) [PMID 33742100].
EP300 interacts with CLOCK (BioGRID) [PMID 14645221]; CLPB (BioGRID) [PMID 33742100]; CLPX (BioGRID) [PMID 33742100]; CLTC (IntAct/BioGRID) [PMID 21988832, 26496610]; CLTCL1 (BioGRID) [PMID 30110629]; CLU (BioGRID) [PMID 33742100]; CMC1 (BioGRID) [PMID 33742100]; CMC2 (BioGRID) [PMID 33742100]; CMPK1 (BioGRID) [PMID 30110629]; CMTR1 (BioGRID) [PMID 33742100]; CNN3 (BioGRID) [PMID 33742100]; CNOT3 (BIND/BioGRID) [PMID 16137620, 33961781]; CNOT4 (BioGRID) [PMID 21988832]; CNR1 (BIND) [PMID 11314031]; COBL (IntAct/BioGRID) [PMID 26496610]; COMMD1 (BioGRID) [PMID 25074812]; COPA (BioGRID) [PMID 33742100]; COPB1 (BioGRID) [PMID 33742100]; COPB2 (BioGRID) [PMID 33742100]; COPE (BioGRID) [PMID 33742100]; COPG1 (BioGRID) [PMID 33742100]; COPS2 (IntAct/BioGRID) [PMID 23441852]; COPS4 (BioGRID) [PMID 33742100]; COPS5 (BioGRID) [PMID 33742100]; COPS6 (IntAct/BioGRID/HPRD) [PMID 16169070, 33742100].
EP300 interacts with CPSF1 (BioGRID) [PMID 33742100]; CPSF3 (BioGRID) [PMID 33742100]; CPSF6 (BioGRID) [PMID 33742100]; CPSF7 (BioGRID) [PMID 33742100]; CREB1 (IntAct/BioGRID) [PMID 7870179, 10506141, 11313407, 12665587, 17476304, 21212407 and 4 more]; CREBBP (IntAct/BioGRID/HPRD) [PMID 9267036, 9659901, 10075656, 10327051, 10673036, 10899165 and 11 more]; CRTC1 (BioGRID) [PMID 15961999]; CRTC2 (BioGRID) [PMID 17476304]; CRX (BioGRID/HPRD) [PMID 10708567]; CSDE1 (BioGRID) [PMID 30110629, 33742100]; CSE1L (BioGRID) [PMID 30110629, 33742100]; CSN2 (BioGRID) [PMID 33742100]; CSNK2A1 (DIP/BioGRID) [PMID 25519132, 35271311]; CSNK2A2 (DIP/BioGRID) [PMID 25519132, 35271311]; CSNK2B (DIP/BioGRID) [PMID 25519132, 35271311]; CSTF3 (BIND/BioGRID) [PMID 15494311, 33742100]; CTBP1 (BIND/IntAct/BioGRID/HPRD) [PMID 15834423, 16122695, 21102443, 35016035, 36688959]; CTBP2 (BioGRID/HPRD) [PMID 16356938, 19754958, 30110629, 30585266, 35271311]; CTCF (BioGRID) [PMID 33196849]; CTDP1 (IntAct/BioGRID) [PMID 31240132]; CTF1 (BioGRID) [PMID 11030335]; CTNNB1 (BioGRID/HPRD) [PMID 11050151, 12408825, 15060161, 15572674, 15806138, 26123998 and 7 more]; CTR9 (BioGRID) [PMID 33742100]; CTSD (BIND) [PMID 15494311]; CTTN (BioGRID) [PMID 18850005].
EP300 interacts with CTU2 (BioGRID) [PMID 33742100]; CUL1 (BioGRID) [PMID 33742100]; CUL3 (BioGRID) [PMID 33742100, 35563538]; CUL4B (BioGRID) [PMID 33742100]; CWF19L1 (BioGRID) [PMID 33742100]; CXCL10 (BIND) [PMID 15315758, 15494311]; CXCL8 (BIND/BioGRID) [PMID 11940655, 15315758, 15494311]; CXCR6 (BioGRID) [PMID 33742100]; CXXC1 (IntAct/BioGRID) [PMID 23870121]; CYP1B1 (BioGRID) [PMID 26944194]; CYP2C8 (BioGRID) [PMID 33961781]; CYTH2 (BIND) [PMID 16137620]; DAO (IntAct/BioGRID) [PMID 21988832]; DAXX (BioGRID) [PMID 33742100]; DBP (HPRD) [PMID 10364202]; DBR1 (BioGRID) [PMID 33742100]; DCAF4 (BioGRID) [PMID 30945288]; DCAF7 (IntAct/DIP/BioGRID) [PMID 25519132, 31753913, 35016035]; DCD (BioGRID) [PMID 33742100]; DCTN2 (BioGRID) [PMID 33742100]; DDA1 (BioGRID) [PMID 37689310]; DDB1 (BioGRID) [PMID 11425514, 12034848, 33742100]; DDB2 (BIND/BioGRID) [PMID 11425514, 12034848, 15494311]; DDIT3 (IntAct/BioGRID) [PMID 17872950, 21988832, 24270407]; DDOST (BioGRID) [PMID 33742100].
EP300 interacts with DDX1 (BioGRID) [PMID 33742100]; DDX17 (BioGRID) [PMID 17226766, 19995069, 20663877, 33742100]; DDX18 (BioGRID) [PMID 33742100]; DDX23 (BioGRID) [PMID 33742100]; DDX24 (BioGRID/HPRD) [PMID 16051665, 25867071]; DDX27 (BioGRID) [PMID 33742100]; DDX3X (BioGRID) [PMID 28128295, 33742100]; DDX41 (BioGRID) [PMID 33742100]; DDX42 (BioGRID) [PMID 33742100]; DDX46 (BioGRID) [PMID 33742100]; DDX47 (BioGRID) [PMID 33742100]; DDX5 (IntAct/BioGRID/HPRD) [PMID 12527917, 19995069, 20663877, 33742100]; DDX50 (BioGRID) [PMID 33742100]; DDX54 (BioGRID) [PMID 33742100]; DDX55 (BioGRID) [PMID 33742100]; DDX56 (BioGRID) [PMID 33742100]; DDX6 (BioGRID) [PMID 30110629, 33742100]; DECR2 (BioGRID) [PMID 21988832]; DEK (BioGRID) [PMID 15987677]; DENND4A (BIND) [PMID 14980218]; DHCR7 (BioGRID) [PMID 33742100]; DHX15 (BioGRID) [PMID 30110629, 33742100]; DHX16 (BioGRID) [PMID 33742100]; DHX30 (BioGRID) [PMID 33742100]; DHX36 (BioGRID) [PMID 33742100].
EP300 interacts with DHX38 (BioGRID) [PMID 33742100]; DHX57 (BioGRID) [PMID 33742100]; DHX9 (BioGRID) [PMID 33742100]; DIS3 (BioGRID) [PMID 33742100]; DKC1 (BioGRID) [PMID 33742100]; DLG2 (BIND) [PMID 15494311]; DNA2 (BioGRID) [PMID 20019387]; DNAJC9 (BioGRID) [PMID 30110629]; DNM2 (BioGRID) [PMID 33742100]; DNM3 (BioGRID) [PMID 30110629]; DNMT1 (BioGRID) [PMID 33742100]; DNPEP (BioGRID) [PMID 33742100]; DOCK7 (BioGRID) [PMID 33742100]; DPF3 (BioGRID) [PMID 35945219]; DPM1 (BioGRID) [PMID 33742100]; DPP9 (BIND) [PMID 16137620]; DRG1 (BioGRID) [PMID 33742100]; DRG2 (BioGRID) [PMID 33742100]; DTX1 (BioGRID/HPRD) [PMID 11564735]; DUS3L (BioGRID) [PMID 33742100]; DUX4 (BioGRID) [PMID 26951377]; DVL2 (BioGRID) [PMID 34299191]; DYNC1I1 (BioGRID) [PMID 23133622]; DYRK1A (IntAct/BioGRID) [PMID 23602568, 30137413, 35914814]; DYRK1B (IntAct/BioGRID) [PMID 23602568, 32707033].
EP300 interacts with E2F1 (BIND/BioGRID) [PMID 9652736, 11799066, 11799067, 15123636, 23001041, 24112038]; E2F4 (BIND/BioGRID) [PMID 11799066, 11799067, 15525513, 15782160, 21102443, 35831314]; E2F5 (HPRD) [PMID 7760804, 12789259]; EBF1 (HPRD) [PMID 12748286]; EBNA1BP2 (BioGRID) [PMID 33742100]; ECPAS (BioGRID) [PMID 33742100]; EDC3 (BioGRID) [PMID 33742100]; EDEM1 (BioGRID) [PMID 32423001]; EEA1 (BioGRID) [PMID 33742100]; EEF1A1 (BIND/IntAct/BioGRID) [PMID 11314031, 20808282]; EEF1B2 (BioGRID) [PMID 30110629, 33742100]; EEF1D (BioGRID) [PMID 33742100]; EEF1G (BioGRID) [PMID 33742100]; EEF2 (IntAct/BioGRID) [PMID 20808282, 33742100]; EGR1 (BIND/IntAct/BioGRID/HPRD) [PMID 9806899, 15225550, 20018936, 20089040]; EHD1 (BIND) [PMID 15494311]; EHD4 (BioGRID) [PMID 33742100]; EID1 (BioGRID/HPRD) [PMID 11073989, 11073990, 11964378, 24167073]; EID2 (BioGRID/HPRD) [PMID 14585496]; EIF2A (BioGRID) [PMID 33742100]; EIF3B (BioGRID) [PMID 30110629, 33742100]; EIF3C (BioGRID) [PMID 33742100]; EIF3D (BioGRID) [PMID 33742100]; EIF3E (BioGRID) [PMID 33742100]; EIF3F (BioGRID) [PMID 33742100].
EP300 interacts with EIF3G (BioGRID) [PMID 30110629, 33742100]; EIF3H (BioGRID) [PMID 33742100]; EIF3I (BioGRID) [PMID 33742100]; EIF3J (BioGRID) [PMID 33742100]; EIF3L (BioGRID) [PMID 33742100]; EIF3M (BioGRID) [PMID 33742100]; EIF6 (BioGRID) [PMID 33742100]; ELAVL1 (BioGRID) [PMID 33742100]; ELF3 (IntAct/BioGRID/HPRD) [PMID 15075319, 35140242]; ELF5 (BioGRID) [PMID 33742100]; ELK1 (BioGRID/HPRD) [PMID 12514134]; ELL (BioGRID) [PMID 32152128]; ELP1 (BioGRID) [PMID 33742100]; ELP2 (BioGRID) [PMID 33742100]; ELP3 (BioGRID) [PMID 33742100]; ELSPBP1 (BioGRID) [PMID 19828133]; EMB (HPRD) [PMID 15024082]; EMC1 (BioGRID) [PMID 33742100]; EMD (BioGRID) [PMID 33742100]; EN1 (IntAct/BioGRID) [PMID 35140242]; ENAH (BioGRID) [PMID 33742100]; EPAS1 (IntAct/BioGRID/HPRD) [PMID 15261140, 22807441, 23275444, 25689462]; EPO (BioGRID) [PMID 21988832]; ERCC1 (BIND) [PMID 16137620]; ERCC2 (BIND) [PMID 16137620].
EP300 interacts with ERCC8 (BioGRID) [PMID 16916636]; ERG (IntAct/BioGRID) [PMID 28536097, 35140242]; ERI1 (BioGRID) [PMID 33742100]; ESR1 (BIND/IntAct/DIP/BioGRID/HPRD) [PMID 8799122, 11581164, 11782371, 11867769, 12479814, 12574227 and 16 more]; ESR2 (BioGRID) [PMID 11500849, 18765668]; ESYT2 (BioGRID) [PMID 33742100]; ETS1 (BioGRID/HPRD) [PMID 10358095, 10942770, 15572696]; ETS2 (BioGRID/HPRD) [PMID 10358095, 10942770, 14722092, 15572696]; ETV1 (BioGRID/HPRD) [PMID 12917345, 14747462]; ETV4 (IntAct/BioGRID/HPRD) [PMID 14976201, 35140242]; ETV5 (IntAct/BioGRID) [PMID 35140242]; ETV6 (BioGRID) [PMID 21357426, 31941781]; EWSR1 (IntAct/DIP/BioGRID) [PMID 18509338, 21988832, 24999758, 33742100]; EXOC3 (BioGRID) [PMID 33742100]; EZH2 (BioGRID) [PMID 28068325, 35210568]; EZR (BIND) [PMID 11314031]; FAF1 (BioGRID) [PMID 33742100]; FAF2 (BioGRID) [PMID 33742100]; FAM13A (HPRD) [PMID 11481323]; FAS (BioGRID) [PMID 33742100]; FBLL1 (BioGRID) [PMID 33742100]; FBRS (DIP) [PMID 25519132]; FBXL5 (BioGRID) [PMID 21988832]; FBXO3 (BioGRID) [PMID 18809579, 24530506]; FBXO8 (BIND) [PMID 15315758, 15494311].
EP300 interacts with FBXW2 (BioGRID) [PMID 19297328]; FBXW8 (BioGRID) [PMID 19297328]; FEN1 (BioGRID/HPRD) [PMID 11430825, 16326861, 20019387]; FEV (IntAct/BioGRID) [PMID 35140242]; FGF2 (BIND) [PMID 15315758, 15494311]; FGF4 (BIND) [PMID 15494311]; FGFR1OP2 (BioGRID) [PMID 30110629]; FHIP1B (IntAct) [PMID 34882091]; FHL1 (BioGRID) [PMID 22219185, 33742100]; FHL2 (BioGRID/HPRD) [PMID 15572674]; FIP1L1 (BioGRID) [PMID 33742100]; FKBP8 (BioGRID) [PMID 33742100]; FLI1 (BIND) [PMID 15494311]; FLII (BioGRID) [PMID 33742100]; FLNA (BioGRID) [PMID 33742100]; FLRT1 (BIND) [PMID 15494311]; FMO2 (BioGRID) [PMID 20452968]; FOS (IntAct/BioGRID) [PMID 11287611, 19064921, 21937452, 24069158]; FOSB (BIND/BioGRID) [PMID 16137620, 21937452]; FOSL1 (BIND/BioGRID) [PMID 15494311, 17882273, 21937452]; FOSL2 (BioGRID) [PMID 21937452]; FOXA1 (BIND) [PMID 16009131]; FOXC1 (BioGRID) [PMID 34551306]; FOXI1 (IntAct/BioGRID) [PMID 35140242]; FOXK1 (BioGRID) [PMID 31753913, 33742100].
EP300 interacts with FOXK2 (BioGRID) [PMID 33742100]; FOXM1 (BioGRID) [PMID 27542221]; FOXO1 (IntAct/BioGRID) [PMID 11896584, 15890677, 18786403, 24419059, 25609649]; FOXO3 (BIND/IntAct/BioGRID/HPRD) [PMID 11314031, 11896584, 19592618, 25609649, 36688959]; FOXP1 (BioGRID) [PMID 21357426, 31941781]; FOXP3 (BioGRID) [PMID 16652169, 19996091]; FOXP4 (BIND) [PMID 11314031]; FRAS1 (BioGRID) [PMID 33742100]; FRG1 (BioGRID) [PMID 33742100]; FUBP3 (BioGRID) [PMID 33742100]; FUS (IntAct/DIP/BioGRID) [PMID 18509338, 30110629, 33742100]; FUT3 (BIND) [PMID 16137620]; FXR1 (BioGRID) [PMID 33742100]; FYCO1 (BioGRID) [PMID 30110629, 33742100]; FZD6 (BioGRID) [PMID 33742100]; G3BP1 (BioGRID) [PMID 33742100]; G3BP2 (BioGRID) [PMID 33742100]; GAA (BioGRID) [PMID 21988832]; GABPA (BioGRID/HPRD) [PMID 9990060, 16581781, 17304221]; GABPB1 (BioGRID) [PMID 9990060]; GAL (BIND) [PMID 15494311]; GANAB (BioGRID) [PMID 33742100]; GAPDH (BioGRID) [PMID 18552833]; GAPVD1 (BioGRID) [PMID 30110629]; GART (BioGRID) [PMID 30110629].
EP300 interacts with GAS5 (BioGRID) [PMID 31167125]; GATA1 (BioGRID) [PMID 24255919, 24740910]; GATA2 (IntAct/BioGRID/HPRD) [PMID 11278891, 15001660, 35140242]; GATA3 (IntAct/DIP/BioGRID) [PMID 17075044, 35140242]; GATA4 (BioGRID/HPRD) [PMID 11481322, 18252717, 27208796, 35182466]; GATA5 (HPRD) [PMID 10567378]; GATA6 (BioGRID/HPRD) [PMID 10851229]; GCFC2 (BioGRID) [PMID 33742100]; GCKR (BioGRID) [PMID 26620281]; GCM1 (IntAct/BioGRID) [PMID 35140242]; GCN1 (BioGRID) [PMID 33742100]; GDF15 (BIND) [PMID 16137620]; GDI2 (BioGRID) [PMID 15220332]; GET1 (HPRD) [PMID 12189208]; GFPT1 (BioGRID) [PMID 33742100]; GFPT2 (BioGRID) [PMID 33742100]; GIPC1 (BIND) [PMID 16137620]; GJA1 (BIND) [PMID 11314031]; GLRX3 (BioGRID) [PMID 30110629]; GLUL (BioGRID) [PMID 26990986]; GMFG (BioGRID) [PMID 30110629]; GMPS (BioGRID) [PMID 30110629]; GNE (BioGRID) [PMID 33742100]; GNL1 (BioGRID) [PMID 33742100]; GNL3 (BioGRID) [PMID 33742100].
EP300 interacts with GOLGA2 (BioGRID) [PMID 21988832]; GOPC (IntAct) [PMID 21988832]; GPBP1 (HPRD) [PMID 14612417]; GPHN (BioGRID) [PMID 33742100]; GPI (BIND) [PMID 16137620]; GPS1 (BioGRID) [PMID 33742100]; GPS2 (BioGRID/HPRD) [PMID 10846067]; GRB2 (IntAct/BioGRID) [PMID 20936779]; GRIP1 (BioGRID) [PMID 11997499, 15731352]; GRN (BioGRID) [PMID 33742100]; GRSF1 (BioGRID) [PMID 33742100]; GRWD1 (BioGRID) [PMID 33742100]; GSTP1 (BIND) [PMID 15494311]; GTF2B (BIND/IntAct/BioGRID/HPRD) [PMID 8621548, 10330164]; GTF2H1 (BIND) [PMID 15494311]; GTF2I (BioGRID) [PMID 30110629, 33742100]; GTF3C1 (BioGRID) [PMID 18644873]; GTF3C2 (BioGRID) [PMID 18644873]; GTF3C3 (BioGRID) [PMID 18644873]; GTF3C5 (BioGRID) [PMID 18644873]; GTPBP4 (BioGRID) [PMID 33742100]; GYS1 (BioGRID) [PMID 33742100]; H1-1 (BioGRID) [PMID 9744860, 15308690]; H1-3 (BioGRID) [PMID 11691934]; H2AC20 (BioGRID) [PMID 15136563, 15308690, 15664194, 16096645, 16415179].
EP300 interacts with H2AC21 (BioGRID) [PMID 11689448, 11691934]; H2AC4 (BioGRID) [PMID 8945521, 11830591, 11884585, 11983172, 14585496, 14752096 and 2 more]; H2AC6 (BIND) [PMID 11314031]; H2AC8 (BioGRID) [PMID 8945521, 11830591, 11884585, 11983172, 14585496, 14752096 and 2 more]; H2AX (BioGRID) [PMID 30110629]; H2BC11 (BIND) [PMID 11314031]; H2BC13 (BIND) [PMID 11314031]; H2BC21 (BioGRID) [PMID 15136563, 15308690, 15664194, 16096645]; H2BC3 (BioGRID) [PMID 8945521, 11830591, 11884585, 11983172, 14585496, 14752096 and 2 more]; H3-3A (BIND/BioGRID) [PMID 15834423, 27626385, 28300060]; H3-3B (BIND/BioGRID) [PMID 15834423, 27626385, 28300060]; H3-4 (BIND/BioGRID) [PMID 10607594, 11163245, 15664194, 15680324, 25728767, 25818647]; H3C1 (BioGRID) [PMID 8945521, 10545121, 11689448, 11691934, 11830591, 11884585 and 35 more]; H3C10 (BioGRID) [PMID 8945521, 10545121, 11689448, 11691934, 11830591, 11884585 and 35 more]; H3C11 (BioGRID) [PMID 8945521, 10545121, 11689448, 11691934, 11830591, 11884585 and 35 more]; H3C12 (BioGRID) [PMID 8945521, 10545121, 11689448, 11691934, 11830591, 11884585 and 35 more]; H3C13 (BioGRID) [PMID 16096645]; H3C14 (BioGRID) [PMID 16096645]; H3C15 (BioGRID) [PMID 16096645]; H3C2 (BioGRID) [PMID 8945521, 10545121, 11689448, 11691934, 11830591, 11884585 and 35 more]; H3C3 (BioGRID) [PMID 8945521, 10545121, 11689448, 11691934, 11830591, 11884585 and 35 more]; H3C4 (BioGRID) [PMID 8945521, 10545121, 11689448, 11691934, 11830591, 11884585 and 35 more]; H3C6 (BioGRID) [PMID 8945521, 10545121, 11689448, 11691934, 11830591, 11884585 and 35 more]; H3C7 (BioGRID) [PMID 8945521, 10545121, 11689448, 11691934, 11830591, 11884585 and 35 more]; H3C8 (BioGRID) [PMID 8945521, 10545121, 11689448, 11691934, 11830591, 11884585 and 35 more].
EP300 interacts with H4C1 (BIND/BioGRID) [PMID 8945521, 10607594, 11163245, 11689053, 11689448, 11691934 and 33 more]; H4C11 (BIND/BioGRID) [PMID 8945521, 10607594, 11163245, 11689053, 11689448, 11691934 and 33 more]; H4C12 (BIND/BioGRID) [PMID 8945521, 10607594, 11163245, 11689053, 11689448, 11691934 and 33 more]; H4C13 (BIND/BioGRID) [PMID 8945521, 10607594, 11163245, 11689053, 11689448, 11691934 and 33 more]; H4C14 (BIND/BioGRID) [PMID 8945521, 10607594, 11163245, 11689053, 11689448, 11691934 and 33 more]; H4C15 (BIND/BioGRID) [PMID 8945521, 10607594, 11163245, 11689053, 11689448, 11691934 and 33 more]; H4C16 (BIND/BioGRID) [PMID 8945521, 10607594, 11163245, 11689053, 11689448, 11691934 and 33 more]; H4C2 (BIND/BioGRID) [PMID 8945521, 10607594, 11163245, 11689053, 11689448, 11691934 and 33 more]; H4C3 (BIND/BioGRID) [PMID 8945521, 10607594, 11163245, 11689053, 11689448, 11691934 and 33 more]; H4C4 (BIND/BioGRID) [PMID 8945521, 10607594, 11163245, 11689053, 11689448, 11691934 and 33 more]; H4C5 (BIND/BioGRID) [PMID 8945521, 10607594, 11163245, 11689053, 11689448, 11691934 and 33 more]; H4C6 (BIND/BioGRID) [PMID 8945521, 10607594, 11163245, 11689053, 11689448, 11691934 and 33 more]; H4C8 (BIND/BioGRID) [PMID 8945521, 10607594, 11163245, 11689053, 11689448, 11691934 and 33 more]; H4C9 (BIND/BioGRID) [PMID 8945521, 10607594, 11163245, 11689053, 11689448, 11691934 and 33 more]; HACD3 (BioGRID) [PMID 33742100]; HADHA (BioGRID) [PMID 33742100]; HADHB (BioGRID) [PMID 33742100]; HAND2 (BioGRID/HPRD) [PMID 11994297]; HAT1 (BioGRID) [PMID 30110629, 33742100]; HBB (BIND) [PMID 15494311]; HBE1 (BIND) [PMID 15494311]; HBP1 (BioGRID) [PMID 21967847]; HBS1L (BioGRID) [PMID 33742100]; HDAC1 (BioGRID/HPRD) [PMID 12789259, 14968110, 16787918, 18722353, 22731250, 22778253 and 3 more]; HDAC2 (BioGRID) [PMID 30110629, 30737378].
EP300 interacts with HDAC3 (BioGRID) [PMID 17158926, 18542060, 19279113]; HDAC6 (BioGRID/HPRD) [PMID 12718889, 15102857, 19344692, 22778253, 23133622, 35831314]; HDAC7 (BioGRID/HPRD) [PMID 15280364]; HDGF (BioGRID) [PMID 33742100]; HDHD5 (BioGRID) [PMID 33742100]; HEATR6 (BIND) [PMID 16009131]; HECTD1 (BioGRID) [PMID 30110629]; HELLS (BioGRID) [PMID 33742100]; HEMGN (BioGRID) [PMID 24740910]; HERC1 (BioGRID/HPRD) [PMID 16051665]; HES6 (BioGRID) [PMID 33742100]; HGH1 (BioGRID) [PMID 33742100]; HIC2 (BioGRID) [PMID 33742100]; HIF1A (BIND/IntAct/DIP/BioGRID/HPRD) [PMID 8917528, 11063749, 11278891, 11823643, 11940656, 11959990 and 54 more]; HIF1AN (DIP/HPRD) [PMID 15280364, 26751287]; HIPK2 (IntAct/BioGRID) [PMID 16917507, 29170424]; HIRA (BioGRID) [PMID 23602572]; HK1 (BioGRID) [PMID 33742100]; HK2 (BioGRID) [PMID 33742100]; HLA-A (BIND/BioGRID) [PMID 11314031, 33742100]; HMGB1 (BioGRID) [PMID 27585400, 33742100]; HMGB2 (BioGRID) [PMID 30110629]; HMGN1 (BioGRID/HPRD) [PMID 10753971]; HMGN2 (BioGRID/HPRD) [PMID 10207070, 10753971, 30110629]; HMMR (BioGRID) [PMID 33742100].
EP300 interacts with HNF1A (IntAct/BioGRID/HPRD) [PMID 11978637, 15598887, 35140242]; HNF1B (IntAct/BioGRID) [PMID 35140242]; HNF4A (IntAct/BioGRID) [PMID 35140242]; HNRNPA2B1 (BioGRID) [PMID 26774881]; HNRNPC (BioGRID) [PMID 33742100]; HNRNPD (BioGRID) [PMID 33742100]; HNRNPDL (BioGRID) [PMID 30110629]; HNRNPF (BioGRID) [PMID 33742100]; HNRNPK (BioGRID) [PMID 33742100]; HNRNPL (BioGRID) [PMID 28611215, 33742100]; HNRNPM (BioGRID) [PMID 33742100]; HNRNPR (IntAct/BioGRID) [PMID 20808282, 33742100]; HNRNPU (BioGRID/HPRD) [PMID 11909954, 33742100]; HNRNPUL1 (BioGRID) [PMID 21988832]; HOXA10 (HPRD) [PMID 11585930]; HOXB1 (HPRD) [PMID 11585930]; HOXB2 (IntAct/HPRD) [PMID 11585930, 35016035]; HOXB3 (HPRD) [PMID 11585930]; HOXB4 (HPRD) [PMID 11585930]; HOXB6 (HPRD) [PMID 11585930]; HOXB7 (HPRD) [PMID 11585930]; HOXB9 (HPRD) [PMID 11585930]; HOXD10 (BioGRID) [PMID 11585930]; HOXD4 (BioGRID/HPRD) [PMID 11585930]; HPS6 (BioGRID) [PMID 21988832].
EP300 interacts with HSF1 (BioGRID) [PMID 28104499, 35906200]; HSF2 (BioGRID) [PMID 36385105]; HSPA1A (IntAct) [PMID 20808282]; HSPA1B (IntAct) [PMID 20808282]; HSPA5 (BioGRID) [PMID 25301734, 28947141, 33742100]; HSPA8 (IntAct/BioGRID) [PMID 28465257, 28514442, 33961781]; HSPA9 (BioGRID) [PMID 33742100]; ICAM1 (BIND) [PMID 16137620]; IDH3A (BioGRID) [PMID 33742100]; IDH3B (BioGRID) [PMID 33742100]; IDH3G (BioGRID) [PMID 33742100]; IER2 (BIND) [PMID 16137620]; IFI16 (BioGRID) [PMID 27764250]; IFIT1 (BioGRID) [PMID 33742100]; IFNAR1 (IntAct) [PMID 17923090]; IFNAR2 (IntAct) [PMID 17923090]; IFRD1 (BioGRID) [PMID 33742100]; IGBP1 (IntAct/BioGRID) [PMID 21988832, 33742100]; IGF2 (BIND) [PMID 15494311]; IGF2-AS (BIND) [PMID 15494311]; IK (BioGRID) [PMID 33742100]; IL11 (BIND) [PMID 16137620]; IL1A (BioGRID) [PMID 31953354]; IL1B (BioGRID) [PMID 31953354]; ILF2 (IntAct/BioGRID) [PMID 20808282, 30110629, 33742100].
EP300 interacts with ILF3 (IntAct/BioGRID) [PMID 20808282, 33742100]; IMMT (BioGRID) [PMID 21988832]; ING1 (BioGRID/HPRD) [PMID 12015309, 35831314]; ING2 (IntAct/BioGRID/HPRD) [PMID 16024799, 16782091]; ING4 (BIND/BioGRID/HPRD) [PMID 12750254]; ING5 (BIND/BioGRID/HPRD) [PMID 12750254]; INSR (BIND) [PMID 16137620]; INTS6L (BioGRID) [PMID 10464260]; IPO4 (BioGRID) [PMID 33742100]; IPO5 (BioGRID) [PMID 30110629, 33742100]; IPO7 (BioGRID) [PMID 33742100]; IPO9 (BioGRID) [PMID 33742100]; IRF1 (BioGRID/HPRD) [PMID 10438822, 14662860, 15509808, 23670564]; IRF2 (BioGRID/HPRD) [PMID 11304541]; IRF3 (IntAct/BioGRID/HPRD) [PMID 9488451, 9660935, 11314014, 11940575, 12473110, 20604809 and 1 more]; IRF4 (IntAct/BioGRID) [PMID 35140242]; IRF5 (BioGRID) [PMID 20935208]; IRF7 (BioGRID/HPRD) [PMID 12604599]; ITGAL (BioGRID) [PMID 33742100]; ITGAV (BioGRID) [PMID 23640055]; ITIH3 (BioGRID) [PMID 21988832]; ITPR3 (BIND) [PMID 11314031]; IWS1 (BioGRID) [PMID 33742100]; JDP2 (HPRD) [PMID 12101239]; JMY (BioGRID/HPRD) [PMID 10518217, 11511361].
EP300 interacts with JUN (BIND/IntAct/BioGRID/HPRD) [PMID 10327051, 11689449, 11980644, 12437352, 12471036, 14630807 and 6 more]; JUNB (BIND/BioGRID) [PMID 15308641, 16137620, 17510411, 21937452]; JUND (BIND/BioGRID) [PMID 16137620, 16264271, 17510411, 21937452]; JUP (BioGRID) [PMID 26657156]; KAT2A (HPRD) [PMID 9742083]; KAT2B (IntAct/BioGRID/HPRD) [PMID 8684459, 9267036, 9659901, 12419806, 12888487, 20870727 and 3 more]; KAT5 (BIND/BioGRID/HPRD) [PMID 16001085, 33051058]; KAT6A (BioGRID) [PMID 19001415]; KCNJ14 (BIND) [PMID 16137620]; KCTD5 (IntAct/BioGRID) [PMID 21988832]; KDM1A (BioGRID) [PMID 17289570]; KDM2A (BioGRID) [PMID 31307234]; KEAP1 (BioGRID) [PMID 32057361]; KHDRBS1 (BioGRID) [PMID 30110629]; KHSRP (BioGRID) [PMID 33742100]; KIF11 (BioGRID) [PMID 33742100]; KIF14 (BioGRID) [PMID 31586073]; KIF2A (BioGRID) [PMID 33742100]; KIF5B (BioGRID) [PMID 33742100]; KIFC1 (BioGRID) [PMID 33742100]; KLC1 (BioGRID) [PMID 33742100]; KLC2 (BioGRID) [PMID 33742100]; KLF1 (IntAct/DIP/BioGRID) [PMID 21670263]; KLF11 (BioGRID) [PMID 22318730]; KLF13 (BioGRID) [PMID 12758070].
EP300 interacts with KLF15 (IntAct/BioGRID) [PMID 23999430, 35016035, 35140242]; KLF16 (BioGRID) [PMID 22203677, 33742100]; KLF2 (BioGRID/HPRD) [PMID 15136591, 21482710]; KLF3 (IntAct/BioGRID) [PMID 35140242]; KLF4 (IntAct/BioGRID) [PMID 17908689, 20711222, 21252119, 21482710, 33742100, 35140242]; KLF5 (IntAct/BioGRID/HPRD) [PMID 14612398, 15668237, 16102021, 19419955, 35140242]; KLF8 (IntAct/BioGRID) [PMID 20107328, 35140242]; KLK3 (BIND) [PMID 16137620]; KPNA2 (BioGRID/HPRD) [PMID 10801418]; KPNB1 (BioGRID) [PMID 33742100]; KRI1 (BioGRID) [PMID 33742100]; KRR1 (BioGRID) [PMID 33742100]; KRT18 (BioGRID) [PMID 21988832]; LAMA4 (BIND) [PMID 11314031]; LAMP2 (BioGRID) [PMID 28465257, 33742100]; LARP1 (BioGRID) [PMID 33742100]; LARP4 (BioGRID) [PMID 33742100]; LARP7 (BioGRID) [PMID 33742100]; LASP1 (BioGRID) [PMID 33742100]; LCK (BioGRID) [PMID 33742100]; LDB1 (BioGRID) [PMID 30110629]; LDHA (BioGRID) [PMID 33742100]; LDHB (BioGRID) [PMID 33742100]; LEF1 (BioGRID/HPRD) [PMID 12446687]; LEMD3 (BIND) [PMID 11959990].
EP300 interacts with LENG1 (BIND) [PMID 16137620]; LENG8 (BIND) [PMID 16137620]; LENG9 (BIND) [PMID 16137620]; LEO1 (BioGRID) [PMID 33742100]; LETM1 (BioGRID) [PMID 33742100]; LGR6 (BioGRID) [PMID 33742100]; LIG1 (BIND) [PMID 16137620]; LMNB2 (BIND) [PMID 16137620]; LMO1 (BIND) [PMID 15494311]; LRBA (BIND) [PMID 15315758, 15494311]; LSG1 (BioGRID) [PMID 33742100]; LUC7L (BioGRID) [PMID 30110629, 33742100]; LYAR (BioGRID) [PMID 33742100]; MAF (BIND/BioGRID/HPRD) [PMID 11943779]; MAGEA11 (BioGRID) [PMID 20448036]; MAGED1 (BioGRID) [PMID 21988832]; MAGOH (BioGRID) [PMID 30110629]; MAGT1 (BioGRID) [PMID 33742100]; MAML1 (BIND/BioGRID/HPRD) [PMID 12050117, 12391150, 15546612]; MAML2 (BioGRID) [PMID 15961999]; MAP2K1 (HPRD) [PMID 11278389]; MAP3K5 (IntAct/BioGRID) [PMID 20936779]; MAP3K7 (BIND) [PMID 11314031]; MAP4 (BioGRID) [PMID 33742100]; MAP7 (BioGRID) [PMID 33742100].
EP300 interacts with MAP9 (BioGRID) [PMID 22672907]; MAPK1 (BioGRID) [PMID 12588875, 17623675]; MAPK14 (BioGRID) [PMID 17982102, 21444723]; MAPK8 (BioGRID) [PMID 11278389]; MAPK8IP3 (BioGRID) [PMID 30110629]; MAPRE1 (BioGRID) [PMID 30110629]; MAPT (BioGRID) [PMID 20869593, 23962722, 29734651]; MARS1 (BioGRID) [PMID 30110629]; MASP2 (BioGRID) [PMID 33742100]; MATR3 (BioGRID) [PMID 33742100]; MAX (BioGRID) [PMID 16126174, 16287840, 17217336]; MAZ (BioGRID) [PMID 33742100]; MCAT (BioGRID) [PMID 33742100]; MCCC2 (BioGRID) [PMID 33742100]; MCL1 (BioGRID) [PMID 20829524, 34758305]; MCM2 (IntAct/BioGRID) [PMID 16415179, 20808282, 30110629, 33742100]; MCM3 (IntAct/BioGRID) [PMID 20808282, 30110629, 33742100]; MCM3AP (BioGRID) [PMID 21988832]; MCM4 (IntAct/BioGRID) [PMID 20808282, 30110629, 33742100]; MCM5 (IntAct/BioGRID) [PMID 20808282, 30110629, 33742100]; MCM6 (IntAct/BioGRID) [PMID 20808282, 30110629, 33742100]; MCM7 (IntAct/BioGRID) [PMID 20808282, 30110629, 33742100]; MCMBP (BioGRID) [PMID 33742100]; MDC1 (BioGRID/HPRD) [PMID 16051665]; MDFI (BIND) [PMID 11314031].
EP300 interacts with MDM2 (DIP/BioGRID/HPRD) [PMID 9809062, 11070080, 15013777, 15154850, 20234175, 28196907]; MDM4 (BioGRID/HPRD) [PMID 12483531]; ME1 (BIND) [PMID 11314031]; MED1 (BioGRID/HPRD) [PMID 12189208, 35831314]; MED13 (BIND) [PMID 15315758, 15494311]; MED20 (BioGRID) [PMID 35831314]; MED23 (IntAct/BioGRID) [PMID 25281560, 35831314]; MED24 (HPRD) [PMID 12189208]; MEF2A (BioGRID/HPRD) [PMID 12371907, 20590529]; MEF2C (IntAct/BioGRID/HPRD) [PMID 9001254, 21556048]; MEF2D (BioGRID/HPRD) [PMID 10825153, 10933397, 11096067]; MEN1 (BIND) [PMID 15494311]; MEPCE (BioGRID) [PMID 33742100]; MESP1 (BioGRID) [PMID 36413948]; MFAP1 (BioGRID) [PMID 33742100]; MFN1 (BioGRID) [PMID 33742100]; MGMT (BioGRID/HPRD) [PMID 11564893]; MIER1 (BioGRID) [PMID 33742100]; MITF (BioGRID/HPRD) [PMID 9660747]; MKRN2 (BioGRID) [PMID 32460013]; MLST8 (BioGRID) [PMID 33742100]; MLXIPL (BioGRID) [PMID 34461288]; MMP1 (BIND) [PMID 15494311]; MMS19 (BioGRID) [PMID 33742100]; MN1 (BioGRID/HPRD) [PMID 12569362].